ZNF268 (zinc finger protein 268)
Homo sapiens, ChEA3 tissue library, brain

Content: genes co-expressed with the factor in samples of this tissue

Co-expressed genes (300):
RP11-10A2.1, MTND2P19, RP11-12D24.6, PPP1R26P1, ZNF234, ATP6V0E1P2, CFAP251, SCYL3, ZNF26, SLC2A4, PCDHB1, PPM1N, DYNLT1, MACC1, ZNG1C, MARVELD2, HNRNPA1P54, SCIN, RP11-38O23.4, SHOX, ABCC9, CHST12, LIPH, GPR82, RP11-359P18.2,
EMP2, SPTLC1P2, AC010468.3, RDH16, IGHVII-74-1, OR4A50P, RP11-665E10.3, RP13-526J3.1, CST12P, SRGAP1, RPL12P46, USP9YP18, CHCHD2P4, IGHV3OR16-15, RP11-12D5.4, CRIPTOP1, OR9Q2, RP11-745K9.2, OR4L1, CYCSP26, RP11-536P16.8, RP11-573M3.4, RP11-222O23.1, OR4U1P, OR4S2,
RP5-905H7.4, RP11-157B13.1, RP11-157B13.14, RP11-567B20.1, RP11-696N14.3, RP11-43A1.1, RP11-1081K18.1, AC087499.9, RBMY2OP, KRTAP25-1, RP11-678B3.1, IGHV3-16, AC004062.2, RP11-782E2.2, RP11-657G5.2, MRPS18BP1, OR9G2P, TRAV7, CTD-2535P7.2, AC010086.1, TRBV17, GSTA12P, RP11-715F10.6, PRAMEF30P, NDUFB4P7,
DEFB106A, OSBPL9P5, RP11-56L13.4, HMGN1P6, RPL31P9, OR5AP1P, RP11-321E2.12, RP11-1281K21.10, SPATA17, OR4K13, RP5-905H7.6, DUX4L31, RP11-510D21.2, OR51F3P, RP11-344A7.1, RP11-325M4.2, RPS27AP14, RAB9AP2, AL133475.1, OR4S1, RP1-225L15.1, AGPAT5P1, CTD-2230M5.1, OR5M5P, OR10J7P,
OR5M9, OR4C9P, RP13-644M16.3, RP11-167H9.1, GEMIN2P1, RBMY2YP, RP11-341A22.1, GDPGP1, DUXAP11, USP9YP12, RP11-632K21.6, AC090955.5, OR5H2, RP11-129I12.3, RP11-62L10.1, OR5W1P, PPATP2, RP11-10A14.8, RP1-107N3.2, ZNF891, IGHV3-57, IGKV1-35, SLC2AXP1, USP9YP32, USP9YP7,
MTCYBP9, RP11-379J13.1, RP1-209B9.2, IGKV3-34, RP6-166C19.14, RP11-767C6.1, TRAJ36, RP11-359P18.6, POTEB2, LRRC34P2, RP11-248E9.1, OR4R2P, PUDPP3, RP11-586K12.5, RP11-75N20.2, IGHVII-31-1, RP11-536C10.2, CDY15P, MTCYBP20, AC008984.5, RBMY2GP, RP11-429O2.1, RP11-762J3.1, RP11-539D10.1, DEFB105B,
YPEL5P1, AC127391.3, OR8U3, PPP1R26P5, RP11-80F22.16, OR8L1P, LA16C-60G3.5, IGKV2-19, RBMY2JP, RP11-407A16.8, OFD1P13Y, RP11-609L23.3, CDY19P, IGHV3-29, CHCHD2P1, RP11-341G2.3, RBMY2XP, CTC-788C1.2, RP11-373D7.1, HMGN1P32, OR10AK1P, RP11-543F8.3, RP11-626K17.2, CHEK2P3, RNF138P2,
AC010141.6, DEFT1P, FABP5P13, PNPLA4P1, MRPS17P5, OR4A41P, IGLV3-6, RP11-758I14.2, CTD-2272G21.1, LL22NC03-23C6.12, RP11-89A16.1, RP11-598G2.1, SLC20A1P3, OR7G2, TRAJ56, SAG, TRAJ41, ABC12-47043100G14.2, RP11-244C20.2, AC007136.1, DEFB107A, UBQLN1P1, RP11-105L10.1, OR5BN1P, RP11-435I3.1,
RP11-344G13.2, RP11-89M20.1, ZNF736P3Y, IGKV3D-25, MREGP1, OR4B2P, RP11-455J15.1, RP11-432L12.1, KRTAP9-7, OR5G1P, RP11-656A10.1, RP11-618I10.4, RP11-774G5.1, IGKV3OR2-5, RP11-483E23.10, IGHVIII-5-2, RP11-485B17.5, XXBAC-BPG13B8.11, CTD-2132H18.5, NR1H5P, RP11-73B2.3, RP11-463J7.3, RP11-515C16.7, DEFB108A, XXBAC-BPG118E17.10,
GS1-466O4.5, BTG3P1, HLA-DQB3, KIR2DS5, RP11-575N15.1, RBMY2AP, CYCSP30, RP11-17E15.1, RP11-80N2.2, RP6-166C19.22, RP11-284H12.1, RP5-1125M8.3, RBMY2CP, RBMY2DP, RP11-12N13.2, RP1-321E8.4, OR2W4P, IGLVVI-25-1, RP11-196I18.2, LL22NC03-23C6.15, RP11-380I20.2, POM121L12, VN1R64P, OR1M4P, SLC20A1P2,
IGKV2-38, RP11-344N17.13, RP11-19P22.3, IGLVI-20, RARRES2P9, CTD-2267G17.2, CTD-2526L21.2, XGY1, IGHV3OR16-16, DEFB128, RP11-143N13.3, IGHVII-22-1, OR4K17, AC010086.5, RP11-468N14.4, IGKV2D-18, TAF9P1, TAF9P2, AC092601.1, OR5BE1P, CTD-2054H24.1, CH17-223I5.10, GS1-466O4.2, RP11-241N4.2, RP11-5P18.3,
MTCYBP8, RP11-338N12.1, RP11-340I6.11, RP6-14C6.3, KRT19P6, RP4-813F11.3, OR4D8P, REXO1L4P, RP1-197J16.2, RP11-1072C15.7, CDY5P, CDY9P, IGLV3-26, RP11-21G20.4, GAPDHP17, RPL36P1, KRTAP9-10P, RP11-15D14.2, TRIM60P10Y, RP11-536C10.22, RP11-769N21.2, OR5H4P, RP1-43O17.2, IGKV1-32, IGHVIII-76-1
